Organism: Homo sapiens
Source: miEAA, miRPathDB GO Biological process mature

microRNAs (2):
- hsa-miR-15a-5p
- hsa-miR-195-5p

microRNA set: response to cholecystokinin
